GO term: methylammonium transport
Species: Canis lupus familiaris
Database: Gene Ontology annotations
Description: The directed movement of methylammonium into, out of or within a cell, or between cells, by means of some agent such as a transporter or pore.
Identifier: GO:0015843
Parent terms: is a amine transport; is a one-carbon compound transport
Child terms with annotated genes: methylammonium transmembrane transport (2)
Aspect: biological process
Evidence codes: IEA electronic annotation

Genes annotated directly (1):
- AQP8 (aquaporin 8): involved in, IEA

Further genes annotated to more specific terms (1):
RHAG
